Disease: Classic mycosis fungoides
Species: Homo sapiens
Database: Orphanet rare diseases and associated genes
Description: A form of cutaneous T-cell lymphoma characterized by slow progression from patches to more infiltrated plaques and eventually to tumors. In classic mycosis fungoides (MF), extracutaneous involvement may occur.
Identifier: ORPHA:2584
Parent terms: is a Mycosis fungoides and variants

Associated genes (3):
- CD28 (CD28 molecule): part of a fusion gene, PMID:26258847
- CTLA4 (cytotoxic T-lymphocyte associated protein 4): part of a fusion gene, PMID:26258847
- TNFRSF1B (TNF receptor superfamily member 1B): disease-causing somatic mutation(s), PMID:26258847
